# Acalabrutinib

Organism: Homo sapiens
Source: Enrichr library MAGMA Drugs and Diseases
Set type: genes mapped to variants associated with a trait
Resource: https://github.com/nybell/drugsets/tree/main/DATA/GENESETS

Genes (14):
- BTK (Bruton tyrosine kinase)
- ERBB2 (erb-b2 receptor tyrosine kinase 2)
- BMX (BMX non-receptor tyrosine kinase)
- BLK (BLK proto-oncogene, Src family tyrosine kinase)
- ITK (IL2 inducible T cell kinase)
- ERBB4 (erb-b2 receptor tyrosine kinase 4)
- TXK (TXK tyrosine kinase)
- JAK3 (Janus kinase 3)
- SRC (SRC proto-oncogene, non-receptor tyrosine kinase)
- TEC (tec protein tyrosine kinase)
- EGFR (epidermal growth factor receptor)
- LYN (LYN proto-oncogene, Src family tyrosine kinase)
- FYN (FYN proto-oncogene, Src family tyrosine kinase)
- LCK (LCK proto-oncogene, Src family tyrosine kinase)
